# kn (knot)

Organism: Drosophila melanogaster
Source: TransmiR v3, ChIP-seq

Level 1: binding at a predicted promoter (1):
- dme-mir-10404
